# decreased corpora lutea number

Organism: Mus musculus
Source: Mouse Genome Informatics, Mammalian Phenotype annotations of single-gene genotypes

fewer than normal numbers of yellow endocrine body formed in the ovary after follicle rupture in a given oestrous cycle

Genes whose perturbation gives this phenotype (34):
- Ahr (aryl-hydrocarbon receptor): Ahr<tm1Bra>/Ahr<tm1Bra> PMID:10910997
- Akt2 (Akt serine/threonine kinase 2): Akt2<tm1Hem>/Akt2<tm1Hem> PMID:22275470
- Aqp4 (aquaporin 4): Aqp4<tm1Gghu>/Aqp4<tm1Gghu> PMID:18976758
- Ccs (copper chaperone for superoxide dismutase): Ccs<tm1Pcw>/Ccs<tm1Pcw> PMID:10694572
- Cftr (CF transmembrane conductance regulator): Cftr<tm1Unc>/Cftr<tm1Unc> PMID:18325992; Cftr<tm1Kth>/Cftr<tm1Kth> PMID:18325992
- Clpp (caseinolytic mitochondrial matrix peptidase proteolytic subunit): Clpp<Gt(IST11134F10)Tigm>/Clpp<Gt(IST11134F10)Tigm> PMID:23851121; Clpp<Gt(IST13563G11)Tigm>/Clpp<Gt(IST13563G11)Tigm> PMID:23851121
- Cpeb3 (cytoplasmic polyadenylation element binding protein 3): Cpeb3<em1Gaoxu>/Cpeb3<em1Gaoxu> PMID:34930897
- Csf1 (colony stimulating factor 1 (macrophage)): Csf1<op>/Csf1<op> PMID:9002639
- Esr2 (estrogen receptor 2 (beta)): Esr2<tm1Unc>/Esr2<tm1Unc> PMID:9861029; Esr2<tm1Mma>/Esr2<tm1Mma> PMID:10976058; Esr2<tm1.2Pcn>/Esr2<tm1.2Pcn> PMID:18268329
- Fancl (Fanconi anemia, complementation group L): Fancl<gcd>/Fancl<gcd> PMID:1924340
- Fmr1 (fragile X messenger ribonucleoprotein 1): Fmr1<tm1Usdn>/Fmr1<tm1Usdn> PMID:22470123
- Gas2 (growth arrest specific 2): Gas2<tm1(GFP/cre/ERT2)Pzg>/Gas2<tm1(GFP/cre/ERT2)Pzg> PMID:27734842
- Ghr (growth hormone receptor): Ghr<tm1Jjk>/Ghr<tm1Jjk> PMID:12297526
- Gnrhr (gonadotropin releasing hormone receptor): Gnrhr<tm1.1Bhr>/Gnrhr<tm1.1Bhr> PMID:22918878; Gnrhr<tm2.1(GNRHR)Djb>/Gnrhr<tm2.1(GNRHR)Djb> PMID:34939930
- Grem2 (gremlin 2, DAN family BMP antagonist): Grem2<em1Stpg>/Grem2<em1Stpg> PMID:34333627
- Herc2 (HECT and RLD domain containing E3 ubiquitin protein ligase 2): Herc2<J>/Herc2<J>
- Hfm1 (helicase for meiosis 1): Hfm1<Gt(OST347241)Lex>/Hfm1<Gt(OST347241)Lex> PMID:23555294
- Hsd17b1 (hydroxysteroid (17-beta) dehydrogenase 1): Hsd17b1<tm1(KOMP)Vlcg>/Hsd17b1<tm1(KOMP)Vlcg> PMID:26018678
- Il33 (interleukin 33): Il33<tm1(KOMP)Vlcg>/Il33<tm1(KOMP)Vlcg> PMID:25617473
- Lepr (leptin receptor): Lepr<db-9J>/Lepr<db-9J>
- Mark2 (MAP/microtubule affinity regulating kinase 2): Mark2<Gt(pSABetageo)38Bss>/Mark2<Gt(pSABetageo)38Bss> PMID:10491259
- Mirc33: Mirc33<em1Smoc>/Mirc33<em1Smoc> PMID:34135859
- Mlh1 (mutL homolog 1): Mlh1<tm1Lisk>/Mlh1<tm1Lisk> PMID:8673133
- Nos1 (nitric oxide synthase 1, neuronal): Nos1<tm2Plh>/Nos1<tm2Plh> PMID:12072412
- Nos3 (nitric oxide synthase 3, endothelial cell): Nos3<tm1Unc>/Nos3<tm1Unc> PMID:18663015
- Nr2c2 (nuclear receptor subfamily 2, group C, member 2): Nr2c2<tm1Chc>/Nr2c2<tm1Chc> PMID:18174360
- Oas1d (2'-5' oligoadenylate synthetase 1D): Oas1d<tm1Zuk>/Oas1d<tm1Zuk> PMID:15899864
- Prkaa1 (protein kinase, AMP-activated, alpha 1 catalytic subunit): Prkaa1<tm1Sbj>/Prkaa1<tm1Sbj> PMID:35459945
- Ptger2 (prostaglandin E receptor 2 (subtype EP2)): Ptger2<tm1Sna>/Ptger2<tm1Sna> PMID:10468638
- Six6 (sine oculis-related homeobox 6): Six6<tm1Rsd>/Six6<tm1Rsd> PMID:21228153
- Sod1 (superoxide dismutase 1, soluble): Sod1<tm1Leb>/Sod1<tm1Leb> PMID:9724058
- Tnfaip3 (tumor necrosis factor, alpha-induced protein 3): Tnfaip3<m1Apb>/Tnfaip3<m1Apb> PMID:35464428
- Ubb (ubiquitin B): Ubb<tm1Rrk>/Ubb<tm1Rrk> PMID:18070917
- Zc3hc1 (zinc finger, C3HC type 1): Zc3hc1<tm1.2Jduy>/Zc3hc1<tm1.2Jduy> PMID:22696294

Identifier: MP:0002680
Synonyms: decreased number of corpora lutea; reduced corpora lutea number
Parent terms: is a abnormal corpus luteum morphology
